# decreased circulating adrenaline level

Organism: Mus musculus (genes given as human orthologs)
Source: Harmonizome dataset MPO Gene-Phenotype Associations
Set type: phenotype
Association: gene-phenotype associations from phenotyping studies of knockout mice
Measurement: association by various assays depending on phenotype

less than the normal concentration in the blood of a catecholamine hormone that stimulates the adrenergic receptors and that causes systemic vasoconstriction and gastrointestinal relaxation, stimulates the heart, and dilates bronchi and cerebral vessels (Mammalian Phenotype Ontology, MP_0005661)

Genes (8):
- ARRDC3 (arrestin domain containing 3)
- BMAL1 (basic helix-loop-helix ARNT like 1)
- CRH (corticotropin releasing hormone)
- EGLN3 (egl-9 family hypoxia inducible factor 3)
- MC2R (melanocortin 2 receptor)
- NPAS2 (neuronal PAS domain protein 2)
- POMC (proopiomelanocortin)
- RIMS2 (regulating synaptic membrane exocytosis 2)

Link: http://www.informatics.jax.org/searches/Phat.cgi?id=MP:0005661
